Organism: Homo sapiens
Source: Alliance of Genome Resources disease annotations
Evidence codes: IAGP association of genotype and phenotype

Associated genes (1):
- EMP2 (epithelial membrane protein 2): implicated, IAGP

Disease: nephrotic syndrome type 10
A familial nephrotic syndrome characterized by early childhood onset that has material basis in homozygous or compound heterozygous mutation in the EMP2 gene on chromosome 16p13.
Identifier: DOID:0080386
Synonyms: NPHS10
Parent terms: is a autosomal recessive disease; is a familial nephrotic syndrome
